HCC1428
Homo sapiens, Harmonizome dataset Klijn et al., Nat. Biotechnol., 2015 Cell Line Gene Expression Profiles

disease: adenocarcinoma (mammary gland primary) (Cell Line Ontology, CLO_0003637)

Set type: cell line
Association: gene-cell line associations by differential expression of gene across cell lines
Measurement: gene expression by RNA-seq

High expression (1639):
PLEKHF1 VPS37C LRRC69 EOLA2 KBTBD4 ARID3C CNPPD1 CNNM4 RN7SK PPP1R3D NDUFB11 BAG3 REX1BD ETNK2 GID8 SLC35A2 ECE2 RHOB ARFGAP2 NUDT16L1 TRAPPC6A POLR2G MRPS16 CPNE3 RNF181
FKBP4 CCDC22 NDUFS3 PTPMT1 ARL8A RNU2-2 RNU2-1 ALKBH3 EIF4EBP2 MPP2 UQCC3 ZNRF1 CHMP1A SLC25A39 FOXP3 AKR7A2 NHERF1 MVB12A COPS9 APIP DCPH1 MAPK3 COPS5 TTC39A COX8A
MPV17L2 TMEM254-AS1 SDHAF1 PPP4C PGLS TMEM64 SNORA73B MIR4680 RMRP GLRX5 LSM4 C8orf44-SGK3 AAMP SGK3 MRPL53 PRPF19 LAPTM4B RAB5C H2BC21 UQCC6 SLC25A43 ZNF552 FUNDC1 SLC66A3 TRIM32
SCARNA10 PDZK1 VMA22 ZFYVE21 OSGIN2 BABAM1 PDCD4 ITPK1 OTUB1 DPF2 MTCH2 TMEM254 ZNF408 MAP6D1 TMEM164 BPNT2 PEX16 MIR3615 HSD17B10 WNT4 DDX49 CISD1 IFT25 PIK3R2 MZT2B
MIR1291 CRY2 ADIPOR1 NAGK SNORA2C ARAF MCRIP1 MCEE SNORA73A UQCC4 COX4I1 ANXA7 MAPKAPK2 NDUFA10 TMEM127 UBE2N MIR3656 PARL C11ORF48 MED19 STARD10 HS1BP3 ZBTB2 RETREG2 STUB1
TSEN34 DERL1 CCNQ GON7 IRX5 SNORA23 H2BC8 SLC5A6 C17orf58 POLR2K ATP6V1B1 ARF5 ENDOD1 DCTN3 ZNF213 BLOC1S3 TSPAN15 TRAPPC4 SCARNA2 GTF2E1 WBP1 TYSND1 ARMC1 GALK1 NDUFA13
RPPH1 CDIPT UTP18 RPL30 HARBI1 VAMP8 NR2C2AP ZNF706 PAXIP1-DT KIFBP TMEM50B HSD17B1 TMEM9B RMND1 TSLIG3C RNA28S5 PIGX PHACTR1 ZNF688 FAM217B VCF1 ZNF14 RAB22A NDUFB4 ATP6V1H
VCF2 NTAQ1 ABCA12 ZMYND11 BBIP1 TMEM109 SUPT4H1 OTUD6B ANAPC11 TSPOAP1-AS1 PTGES INO80B-WBP1 MRPL58 RPP38-DT AP3M1 NDUFAB1 NUBP2 ASB13 EOLA1 LSM12 ELOVL1 BANF1 NDUFAF6 DCXR PPDPF
VPS4A CACFD1 SHOC2 FAM177A1 UBE2A TOB1 STRA13 RPS20 MRPS34 FRS2 SYNGR2 DDB1 JPX PRR19 MRPS28 PRADC1 FCSK PTPA RABL3 TTC23L ECD PDCD4-AS1 FN3KRP TTC12 TSR2
H2AC13 FAM241B FLYWCH2 NAIF1 NBN MACROD1 CPTP PRPF6 REEP5 TMC3 MACIR COMMD9 ATP6V1G1 NCBP2AS2 GABARAPL2 CD47 TMEM38B TYW2 IFT57 TMEM68 ATG13 DCAF13 RAB2A PAXX UBL3
CABLES2 BORCS8 BLOC1S2 ABCC5 NKAIN1 DCAKD TACR2 USF2 PARG MGAT4A FRMD8 REEP6 GNB4 ATP6AP2 SYAP1 CHCHD1 IL17RC ISOC1 FBXO3 GSTO2 RMDN1 CSTF1 ADRM1 ENDOV TKFC
MRPS7 AZIN1 FUNDC2 ARL1 ISOC2 PAFAH1B3 CMC4 A4GALT LOC643770 PSMC3 REEP1 POLR3K MRPL41 ACTR1B MRPL49 POLR2H PSMD10 POP4 NMRAL1 SPRYD3 RBIS CSTF2T APEX2 ZNRD2 SLC71A3P
BCAP31 UBR7 JOSD2 HPS6 PEF1 PRSS27 GRIK1 SCYL2 DPCD ARSD PDHX SIVA1 AMFR DYNLL2 MOCS2 TIMM10 TMEM203 LAMTOR1 KCTD6 FBXO6 FTCDNL1 FAH BOLA2 SURF2 NR2F6
MYORG KCTD2 MTERF2 EPN3 MARCHF5 LGALS8-AS1 ABAT GREB1 TIMM17B SMARCD2 NUDT19 MTCP1 PSENEN RTF2 TFAP2C AK8 ATP5PD RAB1B DNAJB12 GSTCD ANKRD6 SNRNP25 FTO-IT1 TPD52L1 TMEM229B
DSCC1 LAGE3 H3C10 GPKOW AKR7A3 EPB41L5 SIDT1 MRPS23 MRPL15 CA12 CETN2 COPE ADCK2 C2orf76 GYG1 NME1 EMC8 FIBP RAE1 COMTD1 SETD3 PPP2R1A GPS1 LPAR2 ZNF652
PNCK AQP11 SATL1 CIAO3 RPP38 SCARNA13 TBCB MSRB2 LRRC23 RNF139 NDUFA12 ZNHIT2 MEGF9 SKA2 SLC2A4RG DNAJC4 SLX1A CRADD PDCL3 STK16 RHNO1 ECHS1 KLHL26 MAPT CYB5R1
PDK2 UXT-AS1 ATP5MJ NAA30 ZNRF2 JMJD8 TOM1L1 ATP5F1C FAU NAPA-AS1 H2AC20 DOLK SEPHS1 MRPL27 NEBL UQCRFS1 TMEM187 WWC3 FRA10AC1 TSTD1 MIF4GD H2AC7 BAD H2BC13 COX6C
PHB1 MRPL38 SNORA53 CFAP418 FAM234B LAS1L TMEM41A PSMD8 PEBP1 AMZ1 DGKZ SYT12 CCDC97 ZNF41 VPS25 TP53TG1 H1-2 IGFBP2 CRABP2 SUSD2 IPMK MTHFSD RIDA YIF1A ALKBH6
HK1 EXOSC6 VDAC2 ARMC6 POLR2I H4C8 HAUS7 UBAC1 LRRC37A6P MARK2 TIMM17A ANAPC5 SCAND1 SPTSSA H4C5 FBXL22 SNX12 HSPA14 SLC35B1 VIRMA MARCHF8 WASHC5 FAM204A TPRN GULP1
RNPEP UBE2W CTPS2 NME3 PEPD NUDT4 UBL4A LOC100130746 RAB11A COX6B1 PPP1R7 ADAM15 UXT RAB40B CBX8 H3C4 SIAH2 LMCD1 TMEM79 TACO1 DDA1 ABCB9 RAB21 SGMS1 KDM7A-DT
COMMD7 MRPL13 BRK1 CIPC FAM184B DNAL4 FYTTD1 ASPSCR1 FAM89B MAIP1 DEXI TMEM183BP ANKRD46 RP2 SLC29A3 MTLN HSPB1 H4C16 NME2 POLR2C MIMS2 ELOC ZHX1-C8orf76 H2AC17 SPOPL
PAGR1 SLX1A-SULT1A3 TMEM70 ADIPOR2 NIPAL2 GATA3 BOLA3 NME1-NME2 H3C2 TRMT112 TMX2 SLC25A3 H1-4 KANSL1-AS1 COX7B ARRDC1 ZNF681 DNPEP RN7SL1 SPG21 DLG5-AS1 ZDHHC24 SPAG16 ZNF524 FAM120AOS
PHF20L1 RPLP0 APRT NSDHL MPP7 ATP5MC3 SYCP2 NIPSNAP3A MTERF3 TSKU SLC35D4 CYB561 ZFAND2B TMBIM4 ABCC11 STXBP5L TMEM179B SEPTIN8 ZBTB42 SRM ATIC C8orf76 CATSPERZ CINP LOC100505564
ABCF3 SMKR1 UTP23 TRIM11 DPY30 SLC39A11 MRPL43 YIPF1 CATSPERG TRIAP1 TMEM216 ACTR6 FOXD2 ICMT-DT H4C3 FAM149B1 CAPN1 TMED3 RBM42 PECR TSEN54 RFXANK CAPRIN1 EAPP VPS8
SELENOT CHMP2A SLC35E3 RABIF VAPB FBXL15 EXOSC5 SEMA4C BSCL2 COX11 H2BC7 ZMYND10 PPP3CB GLUL RSAD1 CD82 ALDH9A1 POC1B AMZ2 TMEM185B SERTAD3 TMEM147 AKT1 MAPK9 NAT10
STK3 SLC25A14 PLA2G12A PIGQ ELK1 MRPL12 C9orf78 LIN37 GDI2 RAB6A CIAPIN1 CDK16 SLC19A2 SLC10A3 NHP2 TMEM185A RPL38 ANKRD39 KDM4B PRR13 CCDC121 HSBP1 NKAP COX5B H2AJ
MSRB1 DUS1L NELFCD RTL8B EGLN2 GPR160 H2BC20P RAP2C IFT70B MCTS1 RAB4B-EGLN2 IDH3G NPEPPS FBXO45 STARD7 EFNA3 NAPA ACBD5 TMEM144 CERS6 NUDCD1 DCAF11 ATMIN C19orf73 UQCRBP1
COA3 COA4 COX7A2L EMC9 COQ6 PPP1R37 LOC728975 LGALS8 CASTOR1 GLUD2 CCDC6 ZNF772 PEX10 PXMP4 ARL3 TMEM219 NSMCE2 LENG1 OBSL1 NOL3 CFAP45 ROM1 RRS1 TP53I11 LMAN2L
COX6A1 VAMP7 WDR25 ADO SLC27A4 ZFPL1 HSDL1 ATP5MK CCNY NDUFB9 STYX HDAC11 UBE2Z PSKH1 SNF8 RNF103 TCEANC RPS6KB2 RAD9A MYLIP RYR1 DCAF10 SUDS3 CAMKMT H2BC4
C1orf122 LOC100506753 FCMR PSMC6 TTC4 KITLG WDR20 MOB4 SCRN3 DBP NRBP1 SULT1A3 GUCD1 TMEM267 TEAD4 LAPTM4A TRUB1 GET3 NUDT5 LDAF1 CSTPP1 LYPLA1 IFITM10 LYSET HAGH
FBXL14 PFKFB1 MROH7-TTC4 BLTP3B MED30 LRRC75B NDUFC2 NSMAF COPS7A ACOT1 MRPL34 PWWP2B H2BC5 PLEKHF2 BLVRB TEX2 ADAM32 PEX2 ANAPC16 NBL1 COX14 RAB40C LCMT1 CISH IFT46
SH3GLB2 EHD1 ATP6V0D1 ARL2BP RTN3 F12 ZNF367 TESK2 MAPRE3 SEC22A ZC2HC1A PBLD AP2S1 TMEM138 ZNF837 PDCD2L INTS5 PPP1CA HILPDA TMEM223 COQ4 ZNF425 SMIM5 SRC MYCBP
SLC22A5 KLHL35 UBA1 INPP5A MIR4461 LOC100130157 AKTIP GJA9-MYCBP DNLZ MCCC2 C11orf71 MSL3B TCEA2 PCTP CALCOCO2 RBM4 MICOS10-NBL1 FBXW9 ARHGEF26 AIF1L MBTPS1 CCDC124 PSMD9 EMC2 RAPGEFL1
SFXN2 PEX11A SUCLG1 PLCD3 SLC16A14 TIMM23 HES1 ATXN7L3B USE1 FAM220A GINS2 SLMO2-ATP5E ATP6AP1 KRT8 EXOSC1 IFT22 SCYL3 DNAJC27-AS1 NUDT14 MTFR1 INTS12 MCM3AP-AS1 STEEP1 CREB3L4 AAGAB
KAT7 DGCR6L TIMM8B BAIAP2 PGAP2 OTUD6B-AS1 NXPH4 SAYSD1 JADE3 TMEM134 SERP1 PRKCZ GGCT OSR2 SPATA2L ALDOA DNASE1L1 TMCO1 CIAO1 TK1 MBTPS2 PDSS1 ZBTB46 IRF2BP1 NDUFC2-KCTD14
CSKMT PPCS EEF1AKMT2 FAHD2B SYNE4 LAMTOR3 CHCHD2 ADK COIL ABHD11 FAM174A KLHDC2 ACOT2 ZNF350 MIR4639 KCTD18 EAF1 SLC7A8 ACER3 SUMO3 XKR9 ZHX1 DPM2 ZDHHC9 JPT2
DYNC2I2 TRPS1 LRP3 HCCS PTS GLTP SNX16 GTPBP6 SLC25A16 AMBRA1 CNIH1 VBP1 SCYL1 ZER1 CCNB3 MANEAL TADA2B PRRG4 SMYD5 LINC00997 ZNF304 CZIB RCE1 VEPH1 PSMC5
ALG3 VPS26A EIF1AD GRHL1 BRF2 CMC2 NUBP1 GOLGA7 NANS LINC00674 POLE3 MAP3K13 CCNE2 API5 TSPAN9 ALDH4A1 ATP7B KIAA2013 FAM241A ATP6V0E2 STMP1 TMEM141 ACTR10 GALR2 MIR1307
ZNF2 CAP2 PRDX1 LSM14A WDR74 SLC27A1 ROGDI DYNLT2B H2BC18 HECTD2 ATP5F1E CHLSN RIPK2 RETREG3 STMN3 UBTD2 FAM151B EPS15L1 NXT2 PRKRA TMEM25 CBR3-AS1 ELL EEIG1 MLX
DPH3P1 SNHG10 DOP1B CDC123 ACTL6A TOB1-AS1 KCTD5 STK32C ZNRD2-DT ARL6IP1 EFR3A CLPTM1 MLYCD SDHAF2 SUPV3L1 ATG4B ADCY9 MPHOSPH6 INO80B LRRC1 NDUFB10 FARSB NADSYN1 IFT122 ZNF436
RAD54B BCKDHA TRAF6 HID1 PTK2 GPR137B MTA3 NDUFA8 HIPK3 PFKL ZNF398 CTSF TRAPPC9 ATP6V1C1 TRIQK COX20 SAC3D1 UQCR11 NDUFC1 CILP2 PPP1R2 PPM1J IFT70A SMUG1 UBTD1
DNAJC5 GCSH TINCR ECI1 NELFB GNAS NDUFB5 PIP4K2C TPRG1L SYT15 ABCD3 CCS PGBD2 CAT LZIC DCUN1D1 ZNF768 OXLD1 AKR7L ANTKMT MKS1 ATP6V0C HTR7P1 ZBTB6 PTK6
ZFAND1 PREB TRAFD1 URI1 ZNF511 F8 TMED2 PAM16 PIGC SERTAD1 BMPR1A RBM14-RBM4 TIGD3 RLIG1 FAM86C2P INTS8 CCDC47 ZNF551 ATP6V1F SLC25A38 CYB561A3 ALKBH4 GET1 STS PC
DND1 MACROH2A2 UHMK1 RSPO1 MIR4695 UQCRB PSMA7 RAB4A ZP3 LHPP ZMYND19 SLC25A1 GLRX2 CNFN CREG1 NAA20 PRDM12 WDR45B H2AC6 LOC646021 RMND5B ZNF595 C2orf72 NECAP1 GEMIN8
PPA1 AP3S1 DGCR6 LDLRAP1 H2BC17 LAMP2 OGFOD2 TSR3 RAB3D RPS21 SMG8 NOL11 ESRRA LMF1 NPDC1 C2orf69 THAP11 BBLN COG4 EIF3H LOC100507002 CDKN3 YTHDF1 ZDHHC5 RAB3A
ZNF57 LOC286190 PFDN4 GSTZ1 TMEM121 RBMX2 TBC1D9 TCP10L P2RX4 ACSF2 TSPAN13 RUVBL2 METTL2A FGFBP3 C10orf95 FGFR4 GRAMD2A ZBTB10 KRT19 MAGIX PSMA6 SAMD10 ELMO3 PPP2R5A NCOA4
LCA5L ALDH3B2 ALDH16A1 APOOL DHRS2 TMEM120A DNAJC19 CASC2 SDHB FAM8A1 ZFAT LRSAM1 SNX10 SDHC ZNF771 BOC KCNK6 TOP6BL TUBGCP2 CD9 PIERCE2 PTRH1 PRORP RPE MIR4653
ABHD1 RNF11 TVP23A PTRHD1 FBH1 XYLB TMEM191A LIN7B MPC2 CDC42EP4 MDP1 ASAH2B LOC100049716 ADIRF ADORA2A MRPL39 SURF4 STAM VSIG10L CRNDE WBP2 RAB4B LOC100506469 TMEM14B AP2A1
SENP2 MCRIP2 PIN4 ZBTB33 URB1-DT PRDX5 METRN SRD5A3 SLC25A10 BOLA2B RNF5P1 MRPL28 PRPH POLA2 TMEM160 KICS2 NUDT22 PEX6 PPT1 FAM86EP RNF5 ATP5MC1 PIGM EEIG2 MTG2
THAP8 SLC5A2 ACCS LOC648771 EIF4E2 CATSPERH RAB18 ZNF32 LOC400590 NTPCR BFSP2 KCNJ13 KNDC1 BBS10 HSPBP1 LDLRAD3 H3-3B IDE TRIM3 NUTF2 SSBP4 IRF3 PKIB ZFAT-AS1 LAMTOR2
NUDT4B CC2D2B PRPF18 ZNF674-AS1 YWHAZ HGD TPD52 TMBIM6 UBE2D1 NCBP2 ARRB1 PNPO RBM4B POLR3A DUSP28 CFAP20 DHTKD1 DHRSX CGREF1 KCTD13 BORCS8-MEF2B XYLT2 H2BC12 RNF14 H2AC12
PSME3IP1 ATP2C2 PTP4A2 LLPH GGPS1 PABPC1 HNRNPF ADIRF-AS1 DSTN RPL41 MT1F C18orf32 KLB NDUFA2 MORN2 TRUB2 KAT5 H2BC15 COQ10B LOC100653137 NDUFB8 AIMP1 MICOS13 C19orf12 RITA1
GPR137 PARD6B MZT2A LOC100506870 SEC61A2 SLC46A3 TCF7L1 SLC25A5-AS1 MT-TV PMCH NDUFA11 ELOVL5 GCH1 CORO1B SNHG9 HYKK THNSL1 ATP6V0B GSKIP NDUFS8 CEL WBP1L KIAA0040 NKIRAS2 MT-TP
ENDOG NDUFS7 LACTB2 RNF32-DT FBXO36 GJD3 POLR2J SLC38A12 PABPC3 METRNL PHEX USP39 BRMS1 RGL2 MICU1 CDH23 DBI SNX31 ELAPOR2 HP11026 ASTN2 PRUNE1 MISO1 CAPN11 PTP4A3
MAFG-AS1 GRIN2C CFAP298 ADORA2A-AS1 NOSIP HAGHL SPOP TOMM20 EFCAB10 ZNF416 COP1 GATD3 ACADS ZNF410 SKIDA1 DTWD2 NKIRAS1 ASS1 DNAAF1 TENT5C EXT2 CFL1 DDX56 SMIM19 ARF6
RNF13 H3-5 PDCD10 PPP1R2B MYBPC3 ETV2 LARP4B TTYH1 PGCKA1 JTB RBM45 DECR1 CAPNS1 CD302 LRTOMT ZNF296 COQ7 METTL1 CYB5R3 TBCD SPACA9 PHKB MOB3B POLD2 WDR13
LTAP1 EIF2B4 PPIF EPS8L1 LSM1 PBX1 GRID2IP SPPL3 AP1G1 ZNF17 CBX2 ARHGAP1 ZNF30 BCDIN3D MTX2 NDUFB3 KCTD15 MIR3658 CMTM4 RARA HMG20B SOD1 RGS19 MPND ANK3
ETFRF1 EEF2KMT INIP AOX2P SLC7A2 PSMD1 PRELID3B TUBD1 ZNG1B LOC100506730 PARPBP SCOC NSUN5 PTPN18 GDAP2 TCFL5 ZXDA BLVRA AURKAIP1 SPNS1 RPUSD1 CCDC59 RER1 DECR2 SEPHS2
DCTPP1 GPD1L LOC338667 A1BG EIF4A3 DAGLA CLN3 RPS29 DNPH1 YTHDF3 ANKRD16 ZNF506 ACBD6 GCA RNF113A EXOC3-AS1 SPINT2 ZNF253 MT-TD ASNSD1 AP1AR TMEM150A NINJ1 ENY2 TTC9
COA8 SLC2A8 SEC24C USP30 ERI3 SLC48A1 NR4A2 DUSP2 DKFZP586I1420 VMP1 BCDIN3D-AS1 ADH5 LRRC59 CPQ SNX11 NMRK1 C10orf95-AS1 DNAAF2 TMEM132A APH1A ABI1 GASK1B UNG MRPS11 ZNF185
ZCCHC17 LOC644762 RTL8A HDIP1 KATNB1 ESRP2 TCEA3 SLC1A4 COPS8 ACER2 UBE2D4 EBAG9 AKR1A1 TBC1D7 ACSS1 PITPNC1 MRPL54 IFT43 NAB2 FDXR MRPS33 OCEL1 TMEM177 TBL3 FASN
LOC100129361 MTRNR2L1 HDHD3 SPDYE3 UBA52 CA5BP1 ZMPSTE24 ZDHHC16 CASP7 ARMC7 EGFL7 SETD9 COA6 UBXN2B NBDY CDC42 MIR9-3HG PTDSS1 TXN2 PRKAG1 ALG1L1P BCKDK CBX4 VMA21 HSD11B2
ZNF449 INPP5K ZNF787 NDUFA1 SNX18 C2orf68 TRPT1 ZNF749 PEX39 LOC642361 SRP54 COX16 PPP2R2D CIAO2B ZFAND4 GPR156 SNX17 WWP1 MRPL14 XTBD1 CEP83-DT IDH1-AS1 COQ9 OSGIN1 TOMM6
RPS24 SOWAHD TOMM20L ZBTB45 CRLF1 GRHPR KIAA1217 ZNF324 ZNF85 SURF1 MEF2B TRADD SCAMP1 NIPAL3 DNAJC9 UBE2MP1 BCL2L12 IMPDH1 UBR3 TERF2IP FAM87B MCMBP NOC4L JMJD4 MT-CO2
CLMB ZNF567 GSE1 DEPDC4 GMFB ARF1 ZNF778 LINC01560 KCMF1 HCG25 PLA2G15 JUP ZBTB41 PRMT7 OST4 USP13 XBP1 ZNF385C CAPZB EI24 GLUD1 EIPR1 CFAP206 RNF114 BORCS7
LOC81691 TATDN1 COMMD3-BMI1 COG7 METTL25 EFNA4 MRGBP PRR5 EMP2 RPS4X LRRC45 GPX4 KXD1 ZNF615
